microRNA set: GACUGCA
Species: Arabidopsis thaliana
Database: miEAA, miRBase Seed family mature

microRNAs (1):
- ath-miR8179
